TG(18:3(6Z,9Z,12Z)/18:1(11Z)/18:3(9Z,12Z,15Z))
Homo sapiens, Harmonizome dataset HMDB Metabolites of Enzymes

Link: http://www.hmdb.ca/metabolites/HMDB52978
Set type: metabolite
Association: protein-metabolite associations by manual literature curation
Measurement: association by literature curation

Genes (34):
APOA1, APOA4, APOA5, APOB, APOC3, APOE, CD36, CEL, CES1, CETP, CPT1A, CPT1B, CPT2, DGAT1, DGAT2, LIPA, LIPC, LIPE, LIPF, LIPG, LPL, MGLL, MOGAT1, MOGAT2, MOGAT3,
MTTP, P4HB, PLB1, PNLIP, PNLIPRP1, PNLIPRP2, PNPLA3, PNPLA4, SLC27A1
